Organism: Danio rerio
Source: Alliance of Genome Resources curated wild-type expression
Aspect: zebrafish anatomy

Genes expressed here (21):
- mir214a (microRNA 214a): (Adult, RT-PCR) PMID:29487295
- alpl (alkaline phosphatase, biomineralization associated): (Larval:Days 7-13, expression assay) PMID:16458082
- mir223 (microRNA 223): (Adult, RT-PCR) PMID:25869932
- znf687b (zinc finger protein 687b): (Adult, RT-PCR) PMID:26849110
- bmp2b (bone morphogenetic protein 2b): (Adult, RT-PCR) PMID:26341094; (Larval:Days 7-13, RT-PCR) PMID:15567728
- bglap (bone gamma-carboxyglutamate protein): (Larval:Days 7-13, immunohistochemistry) PMID:16458082; (Larval:Days 14-20, RNA in situ) PMID:16458082; 3 more
- matn3a (matrilin 3a): (Adult, immunohistochemistry) PMID:15588228
- sp7 (Sp7 transcription factor): (Larval:Days 21-29, RT-PCR) PMID:38259612
- col10a1a (collagen, type X, alpha 1a): (Larval:Day 5, RNA in situ) PMID:18927157; (Larval:Day 6, RNA in situ) PMID:18927157; 1 more
- vkorc1l1 (vitamin K epoxide reductase complex, subunit 1L1): (Adult, RT-PCR) PMID:25792234
- casr (calcium sensing receptor): (Juvenile:Days 30-44, immunohistochemistry) PMID:23911792; (Juvenile:Days 30-44, RNA in situ) PMID:23911792; 1 more
- mef2cb (myocyte enhancer factor 2cb): (Adult, RT-PCR) PMID:26705761
- comp (cartilage oligomeric matrix protein): (Adult, immunohistochemistry) PMID:36452329
- spp1 (secreted phosphoprotein 1): (Larval:Day 6, RNA in situ) PMID:18927157; (Larval:Protruding-mouth, RNA in situ) PMID:18927157
- bmp16 (bone morphogenetic protein 16): (Adult, RT-PCR) PMID:26341094
- vkorc1 (vitamin K epoxide reductase complex, subunit 1): (Adult, RT-PCR) PMID:25792234
- mef2ca (myocyte enhancer factor 2ca): (Adult, RT-PCR) PMID:26705761
- mgp (matrix Gla protein): (Larval:Days 21-29, RNA in situ) PMID:16458082
- znf687a (zinc finger protein 687a): (Adult, RT-PCR) PMID:26849110
- cyp26b1 (cytochrome P450 family 26 subfamily B member 1): (Larval:Day 6, RNA in situ) PMID:18927157; (Larval:Day 4, RNA in situ) PMID:18927157; 2 more
- bmp2a (bone morphogenetic protein 2a): (Adult, RT-PCR) PMID:26341094; (Larval:Days 7-13, RNA in situ) PMID:15567728; 1 more

Further genes annotated to more specific terms (9):
- nog3 (noggin 3)
- sox9a (SRY-box transcription factor 9a)
- ercc2 (ERCC excision repair 2, TFIIH core complex helicase subunit)
- sost (sclerostin)
- bmp4 (bone morphogenetic protein 4)
- bnc2 (basonuclin zinc finger protein 2)
- col2a1a (collagen, type II, alpha 1a)
- nkx3-2 (NK3 homeobox 2)
- col1a1a (collagen, type I, alpha 1a)

Structure: vertebra
All serially repeated ossified, cartilaginous, and ligamentous elements around the notochord (Schultze and Arratia, 1988).  Adult zebrafish usually 32 vertebrae but may have as few as 30 to as many as 33 vertebrae.
Identifier: ZFA:0001189
Synonyms: vertebrae
Parent terms: is a endochondral bone; part of vertebral column
Child terms with annotated genes: centrum (5); precaudal vertebra (2); caudal vertebra (6); neural arch (6)
